Organism: Homo sapiens
Source: Harmonizome dataset Pathway Commons Protein-Protein Interactions
Set type: interacting protein
Association: protein-protein associations from low-throughput or high-throughput protein-protein interaction data
Measurement: association by data aggregation

Genes (4):
- FGFR1 (fibroblast growth factor receptor 1)
- FGFR2 (fibroblast growth factor receptor 2)
- FGFR3 (fibroblast growth factor receptor 3)
- FGFR4 (fibroblast growth factor receptor 4)

Gene list: FGF14
fibroblast growth factor 14. The protein encoded by this gene is a member of the fibroblast growth factor (FGF) family. FGF family members possess broad mitogenic and cell survival activities, and are involved in a variety of biological processes, including embryonic development, cell growth, morphogenesis, tissue repair, tumor growth and invasion. A mutation in this gene is associated with autosomal dominant cerebral ataxia. Alternatively spliced transcript variants have been found for this gene. [provided by RefSeq, Jul 2008] (NCBI Entrez Gene Database, 2259)
Link: http://www.ncbi.nlm.nih.gov/gene/2259
